Organism: Mus musculus
Source: TFLink, small-scale evidence

Targets (4):
- Hmox1 (heme oxygenase 1): chromatin immunoprecipitation assay, inferred by curator [GTRD, TRRUST]; PMID 16487038, 29087512, 27924024, 21362551
- Nfe2l1 (nuclear factor, erythroid derived 2,-like 1): chromatin immunoprecipitation assay, inferred by curator [GTRD, TRRUST]; PMID 29087512, 27924024, 11025215
- Nqo1 (NAD(P)H dehydrogenase, quinone 1): chromatin immunoprecipitation assay, inferred by curator [GTRD, TRRUST]; PMID 16785233, 29087512, 27924024
- Nrf1 (nuclear respiratory factor 1): inferred by curator [TRRUST]; PMID 29087512, 11025215

Transcription factor: Mafk (Maf bZIP transcription factor K)
